Organism: Sus scrofa
Source: Gene Ontology annotations
Aspect: biological process
Evidence codes: IEA electronic annotation

Genes annotated directly (1):
- PNPO (pyridoxamine 5'-phosphate oxidase): involved in, IEA

GO term: pyridoxine biosynthetic process
The chemical reactions and pathways resulting in the formation of pyridoxine, 2-methyl-3-hydroxy-4,5-bis(hydroxymethyl)pyridine, one of the vitamin B6 compounds.
Identifier: GO:0008615
Synonyms: pyridoxine anabolism; pyridoxine biosynthesis; pyridoxine formation; pyridoxine synthesis
Parent terms: is a pyridoxine metabolic process; is a vitamin B6 biosynthetic process
